# AKT3 (AKT serine/threonine kinase 3)

Organism: Homo sapiens
Source: KEA3, BioGRID 2021 library
Content: binding partners from BioGRID

Interacting proteins (50):
- AFAP1 (actin filament associated protein 1)
- AKT1 (AKT serine/threonine kinase 1)
- AP2B1 (adaptor related protein complex 2 subunit beta 1)
- CALD1 (caldesmon 1)
- CAPZB (capping actin protein of muscle Z-line subunit beta)
- CASP3 (caspase 3)
- CD44 (CD44 molecule (IN blood group))
- CDC37 (cell division cycle 37, HSP90 cochaperone)
- COBL (cordon-bleu WH2 repeat protein)
- COPA (coat protein complex I subunit alpha)
- CUL1 (cullin 1)
- DAB2 (DAB adaptor protein 2)
- DOCK7 (dedicator of cytokinesis 7)
- EIF4EBP1 (eukaryotic translation initiation factor 4E binding protein 1)
- FBXO7 (F-box protein 7)
- FKBP5 (FKBP prolyl isomerase 5)
- FLNA (filamin A)
- FLOT2 (flotillin 2)
- GSK3B (glycogen synthase kinase 3 beta)
- GSN (gelsolin)
- HSP90AA1 (heat shock protein 90 alpha family class A member 1)
- HSP90AA4P (heat shock protein 90 alpha family class A member 4, pseudogene)
- HSP90AA5P (heat shock protein 90 alpha family class A member 5, pseudogene)
- HSP90AB1 (heat shock protein 90 alpha family class B member 1)
- HSP90AB3P (heat shock protein 90 alpha family class B member 3, pseudogene)
- HSP90AB4P (heat shock protein 90 alpha family class B member 4, pseudogene)
- IWS1 (interacts with SUPT6H, CTD assembly factor 1)
- KCTD12 (potassium channel tetramerization domain containing 12)
- MICAL3 (microtubule associated monooxygenase, calponin and LIM domain containing 3)
- MYL9 (myosin light chain 9)
- MYO1B (myosin IB)
- NEDD4 (NEDD4 E3 ubiquitin protein ligase)
- NEDD4L (NEDD4 like E3 ubiquitin protein ligase)
- PFKP (phosphofructokinase, platelet)
- PIANP (PILR alpha associated neural protein)
- PLEKHG3 (pleckstrin homology and RhoGEF domain containing G3)
- PLEKHO1 (pleckstrin homology domain containing O1)
- PPP2CA (protein phosphatase 2 catalytic subunit alpha)
- PRKCZ (protein kinase C zeta)
- PRMT6 (protein arginine methyltransferase 6)
- RPE (ribulose-5-phosphate-3-epimerase)
- RPL37A (ribosomal protein L37a)
- SNX8 (sorting nexin 8)
- TCL1A (TCL1 family AKT coactivator A)
- TOX2 (TOX high mobility group box family member 2)
- TPM1 (tropomyosin 1)
- TPM4 (tropomyosin 4)
- TTC3 (tetratricopeptide repeat domain 3)
- VIRMA (vir like m6A methyltransferase associated)
- WDR1 (WD repeat domain 1)
